GO term: histone H3K4 deacetylase activity, hydrolytic mechanism
Species: Candida parapsilosis CDC317
Database: Gene Ontology annotations
Description: Catalysis of the reaction: histone H3 N6-acetyl-L-lysine (position 4) + H2O = histone H3 L-lysine (position 4) + acetate. This reaction represents the removal of an acetyl group from lysine at position 4 of the histone H3 protein.
Identifier: GO:1990162
Synonyms: histone H3-K4 deacetylase activity
Parent terms: is a histone H3K deacetylase activity; is a histone deacetylase activity, hydrolytic mechanism
Aspect: molecular function
Evidence codes: IEA electronic annotation

Genes annotated directly (1):
- CPAR2_803900 (uncharacterized protein): enables, IEA
